Organism: Homo sapiens
Source: Human Reference Atlas ASCT+B tables
Organ: prostate
References: doi:10.1002/path.5751

Gene markers (3):
APOD, DCN, PTGDS

Cell type: periprostatic fibroblast, prostate
Located in: prostate stroma
